Disease: ectodermal dysplasia 10A
Species: Xenopus tropicalis
Database: Alliance of Genome Resources disease annotations
Description: A hypohidrotic ectodermal dysplasia that has material basis in heterozygous mutation in the EDAR gene on chromosome 2q13.
Identifier: DOID:0111663
Synonyms: anhidrotic ectodermal dysplasia 3; autosomal dominant ectodermal dysplasia-10A; autosomal dominant ectodermal dysplasia 10A, hypohidrotic/hair/tooth type; AUTOSOMAL DOMINANT HYPOHIDROTIC ECTODERMAL DYSPLASIA; AUTOSOMAL DOMINANT HYPOHIDROTIC ECTODERMAL DYSPLASIA SYNDROME; ECTD10A
Parent terms: is a autosomal dominant disease; is a hypohidrotic ectodermal dysplasia
Evidence codes: IEA electronic annotation

Associated genes (1):
- edar (ectodysplasin A receptor): implicated via orthology, IEA based on EDAR (Hsa)
